# Epidermodysplasia Verruciformis

Organism: Homo sapiens
Source: Enrichr library DisGeNET
Set type: genes associated with a disease
Resource: https://www.disgenet.org

Genes (21):
- ITK (IL2 inducible T cell kinase)
- FCGR3B (Fc gamma receptor IIIb)
- TMC6 (transmembrane channel like 6)
- SOD1 (superoxide dismutase 1)
- RASGRP1 (RAS guanyl releasing protein 1)
- RAD51 (RAD51 recombinase)
- FCGR3A (Fc gamma receptor IIIa)
- IL10 (interleukin 10)
- DYRK1A (dual specificity tyrosine phosphorylation regulated kinase 1A)
- IGFALS (insulin like growth factor binding protein acid labile subunit)
- CORO1A (coronin 1A)
- TMC8 (transmembrane channel like 8)
- UBE2B (ubiquitin conjugating enzyme E2 B)
- SLC30A1 (solute carrier family 30 member 1)
- CDKN2A (cyclin dependent kinase inhibitor 2A)
- SYNPO (synaptopodin)
- DCAF7 (DDB1 and CUL4 associated factor 7)
- PDLIM7 (PDZ and LIM domain 7)
- TP53 (tumor protein p53)
- FOXK1 (forkhead box K1)
- RHOH (ras homolog family member H)
